hsa03410 Base excision repair
Homo sapiens, miEAA, miRWalk Pathways mature

microRNAs (69):
- hsa-miR-615-3p
- hsa-miR-93-5p
- hsa-miR-34a-5p
- hsa-miR-1260b
- hsa-miR-92a-3p
- hsa-miR-935
- hsa-miR-125b-5p
- hsa-miR-766-3p
- hsa-miR-24-3p
- hsa-miR-92b-3p
- hsa-miR-199a-5p
- hsa-miR-141-3p
- hsa-miR-324-3p
- hsa-let-7b-5p
- hsa-miR-484
- hsa-miR-181d-5p
- hsa-miR-1301-3p
- hsa-let-7g-5p
- hsa-miR-29c-3p
- hsa-miR-18a-3p
- hsa-miR-100-5p
- hsa-miR-320a-3p
- hsa-miR-125a-5p
- hsa-miR-1-3p
- hsa-miR-339-5p
- hsa-miR-328-3p
- hsa-miR-148b-3p
- hsa-miR-26b-5p
- hsa-miR-149-5p
- hsa-miR-874-3p
- hsa-miR-29a-3p
- hsa-miR-146a-5p
- hsa-miR-130b-5p
- hsa-miR-22-3p
- hsa-miR-877-3p
- hsa-miR-18a-5p
- hsa-miR-28-5p
- hsa-miR-7-5p
- hsa-miR-103a-3p
- hsa-miR-375-3p
- hsa-miR-16-5p
- hsa-miR-223-3p
- hsa-miR-744-5p
- hsa-miR-34c-5p
- hsa-miR-30b-5p
- hsa-miR-1229-3p
- hsa-miR-193b-3p
- hsa-miR-652-3p
- hsa-miR-215-5p
- hsa-miR-192-5p
- hsa-miR-148a-3p
- hsa-miR-185-5p
- hsa-miR-124-3p
- hsa-miR-93-3p
- hsa-let-7e-5p
- hsa-miR-324-5p
- hsa-miR-183-5p
- hsa-miR-1225-3p
- hsa-miR-128-3p
- hsa-miR-17-5p
- hsa-miR-155-5p
- hsa-miR-98-5p
- hsa-miR-21-5p
- hsa-miR-30a-5p
- hsa-miR-99a-5p
- hsa-miR-335-5p
- hsa-miR-186-5p
- hsa-miR-222-3p
- hsa-miR-129-2-3p
